# early endosome to late endosome transport

Organism: Aspergillus nidulans FGSC A4
Source: Gene Ontology annotations
Aspect: biological process
Evidence codes: IBA biological aspect of ancestor

The directed movement of substances, in membrane-bounded vesicles, from the early sorting endosomes to the late sorting endosomes.

Genes annotated directly (2):
- ANIA_00703 (WD repeat protein): involved in, IBA
- ANIA_01280 (putative VPS9 domain protein): involved in, IBA

Identifier: GO:0045022
Parent terms: is a vesicle-mediated transport between endosomal compartments
